# GCAGCAU

Organism: Rattus norvegicus
Source: miEAA, miRBase Seed family mature

microRNAs (2):
rno-miR-107-3p rno-miR-103-3p
